Relations of Homo sapiens SMC1B in MSigDB transcription factor motif sets, through Pathway Commons

SMC1B has its expression controlled by GATA1; GATA4; MIF; REPIN1; RFX1.